Gene list: slpi
Organism: Homo sapiens
Source: Harmonizome dataset GeneRIF Biological Term Annotations
Set type: biological term
Association: gene-biological term associations from literature-supported statements describing functions of genes
Measurement: association by literature curation
secretory leukocyte peptidase inhibitor. This gene encodes a secreted inhibitor which protects epithelial tissues from serine proteases. It is found in various secretions including seminal plasma, cervical mucus, and bronchial secretions, and has affinity for trypsin, leukocyte elastase, and cathepsin G. Its inhibitory effect contributes to the immune response by protecting epithelial surfaces from attack by endogenous proteolytic enzymes. This antimicrobial protein has antibacterial, antifungal and antiviral activity. [provided by RefSeq, Nov 2014] (NCBI Entrez Gene Database, 6590)

Genes (17):
- CD4 (CD4 molecule)
- CXCL8 (C-X-C motif chemokine ligand 8)
- GRN (granulin precursor)
- HRH1 (histamine receptor H1)
- IFNG (interferon gamma)
- MMP2 (matrix metallopeptidase 2)
- MMP9 (matrix metallopeptidase 9)
- NFKBIA (NFKB inhibitor alpha)
- NLRP2 (NLR family pyrin domain containing 2)
- PI3 (peptidase inhibitor 3)
- PLSCR1 (phospholipid scramblase 1)
- PLSCR4 (phospholipid scramblase 4)
- SERPINA1 (serpin family A member 1)
- SLPI (secretory leukocyte peptidase inhibitor)
- SPARC (secreted protein acidic and cysteine rich)
- SYTL1 (synaptotagmin like 1)
- TUBB1 (tubulin beta 1 class VI)
